Cheirogaleus major: curated Gene Ontology annotations
Source: UniProt-GOA
Evidence codes: ISS sequence or structural similarity

mitochondrial inner membrane (cellular component, GO:0005743)
- MT-CYB (Cytochrome b): located in, ISS
